# protein methylesterase activity (GO:0051723)

Organism: Mus musculus
Source: miEAA, GO Annotations indirect mature

microRNAs (1):
- mmu-let-7b-5p
